Organism: Mus musculus
Source: MSigDB 2026.2.Mm, Mammalian Phenotype Ontology

Members (26):
Il2, Foxp3, Gpr15, Rxra, Zap70, Cd3e, Adgre1, Rnf128, Ctla4, 5730403I07Rik, Il10, Il9r, Cd274, Mir146, Gpr174, Aire, Ido2, Il2ra, Mir125a, Ccl1, Sell, Cd28, Adcyap1, Dtx1, Cd247,
Fgl2

Gene list: MP_ABNORMAL_REGULATORY_T_CELL_PHYSIOLOGY
any functional anomaly of the specialized subpopulation of T cells that act to suppress activation of the immune system and thus maintain immune system homeostasis and prevent pathological self-reactivity; these may include T cells that express the CD8 transmembrane glycoprotein (CD8-positive T cells), those that express CD4 and CD25 (CD4-positive, CD25-positive regulatory T cells or Tregs) and other T cell types that have suppressor function
Exact source: MP:0004946
